Transcription factor: SGF29 (SAGA complex associated factor 29)
Organism: Homo sapiens
Source: TFLink, small- and large-scale evidence

Targets (18):
RDH10, NPIPB7, C2orf68, VPS29, RBM39, CDC7, MCM3, SLC25A11, APOBR, TMEM18, RPL7A, CLN3, NUPR1, IL27, SGF29, MED22, EIF4G3, SULT1A2
